# male infertility

Organism: Homo sapiens
Source: Harmonizome dataset GWASdb SNP-Phenotype Associations
Set type: phenotype
Association: gene-phenotype associations by manual GWAS curation
Measurement: genetic association by data aggregation from genome-wide association and other genetic association studies

Genes (23):
PDE3A NTM CRACR2A PCSK5 MACROD2 CNTN5 LINGO2 EPSTI1 ROBO1 DSCAML1 USP8 DPF3 NELL1 CSMD1 LOC100288181 PKNOX2 PEBP4 STK32C SGSM1 ARHGAP42 SLC35F4 TEX36 PSAT1

Link: http://jjwanglab.org/gwasdb/gwasdb2/gwasdb2/go_trait/HP:0003251
